Cell type: Pan-B cell, Blood
Species: Homo sapiens
Database: CellMarker 2.0
Papers: Two New Neutrophil Subsets Define a Discriminating Sepsis Signature. American journal of respiratory and critical care medicine 2021 (PMID 34731593)
Tissue: Blood
Condition: normal

Marker genes (4):
- CCR6 (C-C motif chemokine receptor 6): experiment (PMID 34731593)
- CD19 (CD19 molecule): experiment (PMID 34731593)
- CXCR5 (C-X-C motif chemokine receptor 5): experiment (PMID 34731593)
- HLD-DR: experiment (PMID 34731593)
